Gene list: peroxiredoxin
Organism: Homo sapiens
Source: Harmonizome dataset GeneRIF Biological Term Annotations
Set type: biological term
Association: gene-biological term associations from literature-supported statements describing functions of genes
Measurement: association by literature curation

Genes (30):
- GLRX2 (glutaredoxin 2)
- TXN2 (thioredoxin 2)
- GLRX (glutaredoxin)
- GSTP1 (glutathione S-transferase pi 1)
- TXN (thioredoxin)
- S100A11 (S100 calcium binding protein A11)
- PDIA2 (protein disulfide isomerase family A member 2)
- CFL1 (cofilin 1)
- TXNDC5 (thioredoxin domain containing 5)
- TXNRD2 (thioredoxin reductase 2)
- ERO1A (endoplasmic reticulum oxidoreductase 1 alpha)
- ERP44 (endoplasmic reticulum protein 44)
- CDK1 (cyclin dependent kinase 1)
- PRDX3 (peroxiredoxin 3)
- PRDX6 (peroxiredoxin 6)
- NFE2L2 (NFE2 like bZIP transcription factor 2)
- TPM4 (tropomyosin 4)
- F10 (coagulation factor X)
- SRXN1 (sulfiredoxin 1)
- STH (saitohin)
- HDAC6 (histone deacetylase 6)
- NOS2 (nitric oxide synthase 2)
- PRDX5 (peroxiredoxin 5)
- CUL4B (cullin 4B)
- RORA (RAR related orphan receptor A)
- NHERF1 (NHERF family PDZ scaffold protein 1)
- PRDX2 (peroxiredoxin 2)
- FOXO3 (forkhead box O3)
- PRDX4 (peroxiredoxin 4)
- PRDX1 (peroxiredoxin 1)
